Organism: Homo sapiens
Source: miEAA, GO Annotations indirect mature

microRNAs (455):
hsa-let-7a-5p hsa-let-7c-3p hsa-miR-1-3p hsa-miR-103a-2-5p hsa-miR-106a-5p hsa-miR-106b-5p hsa-miR-1179 hsa-miR-122-3p hsa-miR-122-5p hsa-miR-1225-3p hsa-miR-1227-3p hsa-miR-122b-5p hsa-miR-1233-5p hsa-miR-1234-3p hsa-miR-1238-3p hsa-miR-124-3p hsa-miR-1244 hsa-miR-1251-5p hsa-miR-125a-3p hsa-miR-125b-5p hsa-miR-1260b hsa-miR-1261 hsa-miR-1262 hsa-miR-1270 hsa-miR-1273h-5p
hsa-miR-1277-5p hsa-miR-128-3p hsa-miR-1281 hsa-miR-1285-3p hsa-miR-129-1-3p hsa-miR-129-2-3p hsa-miR-1294 hsa-miR-1295b-5p hsa-miR-1301-3p hsa-miR-1304-3p hsa-miR-130a-3p hsa-miR-130b-3p hsa-miR-133a-3p hsa-miR-133b hsa-miR-139-5p hsa-miR-140-3p hsa-miR-142-5p hsa-miR-143-3p hsa-miR-144-3p hsa-miR-1468-3p hsa-miR-1470 hsa-miR-149-3p hsa-miR-149-5p hsa-miR-150-5p hsa-miR-151a-5p
hsa-miR-151b hsa-miR-155-5p hsa-miR-15a-5p hsa-miR-15b-5p hsa-miR-16-5p hsa-miR-17-5p hsa-miR-181a-5p hsa-miR-1827 hsa-miR-186-3p hsa-miR-18a-3p hsa-miR-190a-3p hsa-miR-1910-3p hsa-miR-1912-3p hsa-miR-1915-3p hsa-miR-192-5p hsa-miR-193b-5p hsa-miR-195-5p hsa-miR-196b-5p hsa-miR-197-3p hsa-miR-1976 hsa-miR-19a-3p hsa-miR-19b-3p hsa-miR-200a-5p hsa-miR-200b-5p hsa-miR-200c-3p
hsa-miR-204-5p hsa-miR-20a-5p hsa-miR-20b-5p hsa-miR-211-5p hsa-miR-2114-3p hsa-miR-212-5p hsa-miR-215-5p hsa-miR-221-5p hsa-miR-223-5p hsa-miR-23b-3p hsa-miR-24-3p hsa-miR-2467-3p hsa-miR-25-3p hsa-miR-26a-5p hsa-miR-26b-5p hsa-miR-27a-3p hsa-miR-27b-3p hsa-miR-297 hsa-miR-299-5p hsa-miR-29b-1-5p hsa-miR-301a-3p hsa-miR-301b-3p hsa-miR-302a-3p hsa-miR-302b-3p hsa-miR-302c-3p
hsa-miR-302d-3p hsa-miR-302e hsa-miR-302f hsa-miR-30a-5p hsa-miR-30b-3p hsa-miR-30b-5p hsa-miR-30c-5p hsa-miR-30d-5p hsa-miR-30e-5p hsa-miR-3119 hsa-miR-3124-3p hsa-miR-3126-5p hsa-miR-3134 hsa-miR-3145-5p hsa-miR-3151-3p hsa-miR-3156-3p hsa-miR-3156-5p hsa-miR-3157-5p hsa-miR-3162-3p hsa-miR-3163 hsa-miR-3170 hsa-miR-3183 hsa-miR-3187-5p hsa-miR-3188 hsa-miR-3189-3p
hsa-miR-3192-3p hsa-miR-3192-5p hsa-miR-32-5p hsa-miR-3202 hsa-miR-324-3p hsa-miR-324-5p hsa-miR-329-3p hsa-miR-331-3p hsa-miR-335-5p hsa-miR-338-5p hsa-miR-340-3p hsa-miR-340-5p hsa-miR-3609 hsa-miR-3612 hsa-miR-3613-3p hsa-miR-3615 hsa-miR-362-3p hsa-miR-3622a-3p hsa-miR-3622b-3p hsa-miR-3622b-5p hsa-miR-363-3p hsa-miR-3663-5p hsa-miR-3666 hsa-miR-3667-3p hsa-miR-367-3p
hsa-miR-3681-5p hsa-miR-3689a-3p hsa-miR-3689b-3p hsa-miR-3689c hsa-miR-369-3p hsa-miR-3714 hsa-miR-372-3p hsa-miR-373-3p hsa-miR-374c-3p hsa-miR-374c-5p hsa-miR-375-3p hsa-miR-377-5p hsa-miR-378a-5p hsa-miR-383-3p hsa-miR-3925-3p hsa-miR-3927-3p hsa-miR-3928-3p hsa-miR-3929 hsa-miR-3934-5p hsa-miR-3941 hsa-miR-3942-5p hsa-miR-3977 hsa-miR-424-5p hsa-miR-425-5p hsa-miR-4252
hsa-miR-4257 hsa-miR-4279 hsa-miR-4282 hsa-miR-4284 hsa-miR-4290 hsa-miR-4295 hsa-miR-4301 hsa-miR-4318 hsa-miR-433-3p hsa-miR-4422 hsa-miR-4432 hsa-miR-4443 hsa-miR-4460 hsa-miR-4468 hsa-miR-4475 hsa-miR-4476 hsa-miR-4477b hsa-miR-4478 hsa-miR-4481 hsa-miR-4485-5p hsa-miR-4504 hsa-miR-4510 hsa-miR-4524a-3p hsa-miR-4527 hsa-miR-4533
hsa-miR-4534 hsa-miR-454-3p hsa-miR-454-5p hsa-miR-455-3p hsa-miR-4633-5p hsa-miR-4639-3p hsa-miR-4683 hsa-miR-4684-3p hsa-miR-4684-5p hsa-miR-4687-5p hsa-miR-4691-3p hsa-miR-4693-5p hsa-miR-4695-5p hsa-miR-4701-3p hsa-miR-4703-3p hsa-miR-4703-5p hsa-miR-4710 hsa-miR-4722-3p hsa-miR-4722-5p hsa-miR-4723-3p hsa-miR-4726-3p hsa-miR-4727-3p hsa-miR-4727-5p hsa-miR-4728-3p hsa-miR-4728-5p
hsa-miR-4731-3p hsa-miR-4731-5p hsa-miR-4736 hsa-miR-4738-3p hsa-miR-4745-5p hsa-miR-4747-5p hsa-miR-4755-5p hsa-miR-4756-3p hsa-miR-4762-3p hsa-miR-4763-5p hsa-miR-4770 hsa-miR-4772-3p hsa-miR-4787-5p hsa-miR-4793-3p hsa-miR-4793-5p hsa-miR-4796-3p hsa-miR-4797-5p hsa-miR-4801 hsa-miR-4802-3p hsa-miR-483-3p hsa-miR-490-5p hsa-miR-493-3p hsa-miR-495-3p hsa-miR-497-5p hsa-miR-498-5p
hsa-miR-5001-3p hsa-miR-5006-3p hsa-miR-5007-5p hsa-miR-5009-3p hsa-miR-5009-5p hsa-miR-5011-5p hsa-miR-502-5p hsa-miR-505-5p hsa-miR-508-5p hsa-miR-5087 hsa-miR-5089-5p hsa-miR-510-3p hsa-miR-511-3p hsa-miR-512-3p hsa-miR-513a-5p hsa-miR-517-5p hsa-miR-5186 hsa-miR-5189-5p hsa-miR-518a-5p hsa-miR-5193 hsa-miR-5196-3p hsa-miR-5196-5p hsa-miR-519a-3p hsa-miR-519b-3p hsa-miR-519c-3p
hsa-miR-519d-3p hsa-miR-520a-3p hsa-miR-520b-3p hsa-miR-520c-3p hsa-miR-520d-3p hsa-miR-520e-3p hsa-miR-520g-3p hsa-miR-520h hsa-miR-521 hsa-miR-526b-3p hsa-miR-527 hsa-miR-542-3p hsa-miR-544a hsa-miR-548ah-5p hsa-miR-548aj-5p hsa-miR-548aw hsa-miR-548az-3p hsa-miR-548e-5p hsa-miR-548f-5p hsa-miR-548g-3p hsa-miR-548g-5p hsa-miR-548x-5p hsa-miR-552-3p hsa-miR-554 hsa-miR-5571-5p
hsa-miR-5580-3p hsa-miR-5589-5p hsa-miR-5590-3p hsa-miR-567 hsa-miR-5682 hsa-miR-5688 hsa-miR-5690 hsa-miR-5695 hsa-miR-580-5p hsa-miR-585-5p hsa-miR-590-3p hsa-miR-603 hsa-miR-6069 hsa-miR-6077 hsa-miR-6079 hsa-miR-6086 hsa-miR-6088 hsa-miR-612 hsa-miR-6127 hsa-miR-6129 hsa-miR-6130 hsa-miR-6131 hsa-miR-6133 hsa-miR-6134 hsa-miR-615-3p
hsa-miR-6165 hsa-miR-619-5p hsa-miR-620 hsa-miR-622 hsa-miR-623 hsa-miR-627-3p hsa-miR-640 hsa-miR-645 hsa-miR-647 hsa-miR-6499-3p hsa-miR-650 hsa-miR-6503-5p hsa-miR-6506-5p hsa-miR-6507-3p hsa-miR-6511a-5p hsa-miR-6511b-5p hsa-miR-6512-3p hsa-miR-6515-3p hsa-miR-6516-5p hsa-miR-653-5p hsa-miR-655-3p hsa-miR-661 hsa-miR-665 hsa-miR-668-5p hsa-miR-670-3p
hsa-miR-6720-3p hsa-miR-6720-5p hsa-miR-6727-3p hsa-miR-6728-3p hsa-miR-6734-3p hsa-miR-6736-5p hsa-miR-6738-3p hsa-miR-6747-3p hsa-miR-6753-3p hsa-miR-676-5p hsa-miR-6764-5p hsa-miR-6769b-3p hsa-miR-6771-3p hsa-miR-6776-5p hsa-miR-6777-3p hsa-miR-6778-5p hsa-miR-6779-3p hsa-miR-6779-5p hsa-miR-6780a-3p hsa-miR-6780a-5p hsa-miR-6785-5p hsa-miR-6788-3p hsa-miR-6790-3p hsa-miR-6791-3p hsa-miR-6792-5p
hsa-miR-6793-3p hsa-miR-6794-3p hsa-miR-6799-5p hsa-miR-6805-5p hsa-miR-6807-5p hsa-miR-6808-5p hsa-miR-6811-5p hsa-miR-6812-3p hsa-miR-6821-3p hsa-miR-6823-3p hsa-miR-6827-3p hsa-miR-6829-3p hsa-miR-6831-5p hsa-miR-6832-3p hsa-miR-6834-5p hsa-miR-6835-3p hsa-miR-6836-3p hsa-miR-6838-3p hsa-miR-6838-5p hsa-miR-6840-3p hsa-miR-6842-3p hsa-miR-6843-3p hsa-miR-6845-3p hsa-miR-6848-3p hsa-miR-6849-3p
hsa-miR-6849-5p hsa-miR-6850-3p hsa-miR-6855-5p hsa-miR-6860 hsa-miR-6861-5p hsa-miR-6867-5p hsa-miR-6869-5p hsa-miR-6871-3p hsa-miR-6875-5p hsa-miR-6876-5p hsa-miR-6880-5p hsa-miR-6881-3p hsa-miR-6883-3p hsa-miR-6883-5p hsa-miR-6890-3p hsa-miR-6890-5p hsa-miR-6892-5p hsa-miR-6893-5p hsa-miR-7-1-3p hsa-miR-7-2-3p hsa-miR-7-5p hsa-miR-7106-5p hsa-miR-7107-3p hsa-miR-7107-5p hsa-miR-7109-3p
hsa-miR-7110-3p hsa-miR-7111-3p hsa-miR-7114-5p hsa-miR-7153-3p hsa-miR-7158-5p hsa-miR-764 hsa-miR-7703 hsa-miR-7845-5p hsa-miR-7847-3p hsa-miR-7854-3p hsa-miR-7856-5p hsa-miR-7977 hsa-miR-8058 hsa-miR-8068 hsa-miR-8073 hsa-miR-8082 hsa-miR-8485 hsa-miR-873-5p hsa-miR-876-3p hsa-miR-877-3p hsa-miR-892a hsa-miR-92a-3p hsa-miR-92b-3p hsa-miR-93-5p hsa-miR-935
hsa-miR-939-3p hsa-miR-940 hsa-miR-942-5p hsa-miR-95-5p hsa-miR-9500

microRNA set: I band (GO:0031674)
